# Purine Salvage R-HSA-74217

Organism: Homo sapiens
Source: Enrichr library Reactome 2022
Set type: genes taking part in a curated pathway
Resource: https://reactome.org/download-data

Genes (13):
- ADK (adenosine kinase)
- MAPDA (N6-Methyl-AMP deaminase)
- ADA (adenosine deaminase)
- GMPR (guanosine monophosphate reductase)
- GMPR2 (guanosine monophosphate reductase 2)
- DGUOK (deoxyguanosine kinase)
- PPY (pancreatic polypeptide)
- AMPD1 (adenosine monophosphate deaminase 1)
- HPRT1 (hypoxanthine phosphoribosyltransferase 1)
- AMPD3 (adenosine monophosphate deaminase 3)
- DCK (deoxycytidine kinase)
- APRT (adenine phosphoribosyltransferase)
- AMPD2 (adenosine monophosphate deaminase 2)
